Organism: Homo sapiens
Source: GenCC gene-disease validity submissions

Genes (1):
- POLRMT (RNA polymerase mitochondrial): limited (autosomal recessive, Ambry Genetics); limited (autosomal dominant, Ambry Genetics); strong (autosomal recessive, Labcorp Genetics (formerly Invitae)) PMID:30315573 PMID:33602924; limited (autosomal dominant, Labcorp Genetics (formerly Invitae)) PMID:25363768 PMID:33602924; 2 more

Disease: combined oxidative phosphorylation deficiency 55
Identifier: MONDO:0859228
